Cell type: Retinal ganglion cell, Embryonic stem cell
Species: Homo sapiens
Database: CellMarker 2.0
Cell Ontology: CL:0000740
Papers: Single cell RNA sequencing of stem cell-derived retinal ganglion cells. Scientific data 2018 (PMID 29437159)
Tissue: Embryonic stem cell
Condition: normal

Marker genes (1):
- THY1 (Thy-1 cell surface antigen): experiment (PMID 29437159)
